Organism: Homo sapiens
Source: Comparative Toxicogenomics Database

Marker or mechanism genes (4):
- FOLR1 (folate receptor alpha): PMID 19732866
- GLUL (glutamate-ammonia ligase): PMID 16267323
- NDUFAF2 (NADH:ubiquinone oxidoreductase complex assembly factor 2): PMID 16200211
- SCO2 (synthesis of cytochrome C oxidase 2): PMID 23345593

Disease: Brain Diseases, Metabolic, Inborn
Identifier: MESH:D020739
